# Suramin

Organism: Homo sapiens
Source: Harmonizome dataset CTD Gene-Chemical Interactions
Set type: chemical
Association: gene-chemical associations by manual literature curation
Measurement: association by literature curation

Genes (23):
CYP2C19, SHC1, MAPK1, P2RX7, MAPK3, CASP1, IL10, LMNA, CHRNA7, TP53, SIRT1, FGFR2, IL12B, VDR, IL6, TNF, CYP1A2, FGF7, CREB1, P2RY2, FMR1, EGFR, CALCA

Link: http://ctdbase.org/detail.go?type=chem&acc=D013498
